# PC(20:3(8Z,11Z,14Z)/18:1(11Z))

Organism: Homo sapiens
Source: Harmonizome dataset HMDB Metabolites of Enzymes
Set type: metabolite
Association: protein-metabolite associations by manual literature curation
Measurement: association by literature curation

Genes (77):
- ABCB4 (ATP binding cassette subfamily B member 4)
- APOA5 (apolipoprotein A5)
- ARFGAP1 (ARF GTPase activating protein 1)
- ATP10A (ATPase phospholipid transporting 10A (putative))
- ATP10B (ATPase phospholipid transporting 10B (putative))
- ATP10D (ATPase phospholipid transporting 10D (putative))
- ATP11A (ATPase phospholipid transporting 11A)
- ATP11B (ATPase phospholipid transporting 11B (putative))
- ATP11C (ATPase phospholipid transporting 11C (ATP11C blood group))
- ATP8A1 (ATPase phospholipid transporting 8A1)
- ATP8A2 (ATPase phospholipid transporting 8A2)
- ATP8B1 (ATPase phospholipid transporting 8B1)
- ATP8B2 (ATPase phospholipid transporting 8B2)
- ATP8B3 (ATPase phospholipid transporting 8B3)
- ATP8B4 (ATPase phospholipid transporting 8B4 (putative))
- ATP9A (ATPase phospholipid transporting 9A)
- BDH1 (3-hydroxybutyrate dehydrogenase 1)
- CEPT1 (choline/ethanolamine phosphotransferase 1)
- CHKA (choline kinase alpha)
- CHPT1 (choline phosphotransferase 1)
- CLC (Charcot-Leyden crystal galectin)
- LCAT (lecithin-cholesterol acyltransferase)
- LPCAT1 (lysophosphatidylcholine acyltransferase 1)
- LPCAT2 (lysophosphatidylcholine acyltransferase 2)
- LPCAT3 (lysophosphatidylcholine acyltransferase 3)
- LRAT (lecithin retinol acyltransferase)
- LYPLA1 (lysophospholipase 1)
- LYPLA2 (lysophospholipase 2)
- MOGAT2 (monoacylglycerol O-acyltransferase 2)
- PCTP (phosphatidylcholine transfer protein)
- PCYT1A (phosphate cytidylyltransferase 1A, choline)
- PCYT1B (phosphate cytidylyltransferase 1B, choline)
- PEBP1 (phosphatidylethanolamine binding protein 1)
- PEBP4 (phosphatidylethanolamine binding protein 4)
- PEMT (phosphatidylethanolamine N-methyltransferase)
- PITPNA (phosphatidylinositol transfer protein alpha)
- PITPNB (phosphatidylinositol transfer protein beta)
- PITPNM1 (phosphatidylinositol transfer protein membrane associated 1)
- PITPNM2 (phosphatidylinositol transfer protein membrane associated 2)
- PITPNM3 (PITPNM family member 3)
- PLA2G10 (phospholipase A2 group X)
- PLA2G12A (phospholipase A2 group XIIA)
- PLA2G12B (phospholipase A2 group XIIB)
- PLA2G15 (phospholipase A2 group XV)
- PLA2G1B (phospholipase A2 group IB)
- PLA2G2A (phospholipase A2 group IIA)
- PLA2G2C (phospholipase A2 group IIC)
- PLA2G2D (phospholipase A2 group IID)
- PLA2G2E (phospholipase A2 group IIE)
- PLA2G2F (phospholipase A2 group IIF)
- PLA2G3 (phospholipase A2 group III)
- PLA2G4A (phospholipase A2 group IVA)
- PLA2G4B (phospholipase A2 group IVB)
- PLA2G4C (phospholipase A2 group IVC)
- PLA2G4D (phospholipase A2 group IVD)
- PLA2G4E (phospholipase A2 group IVE)
- PLA2G4F (phospholipase A2 group IVF)
- PLA2G5 (phospholipase A2 group V)
- PLA2G6 (phospholipase A2 group VI)
- PLB1 (phospholipase B1)
- PLCD3 (phospholipase C delta 3)
- PLD1 (phospholipase D1)
- PLD2 (phospholipase D2)
- PLD3 (phospholipase D family member 3)
- PLD4 (phospholipase D family member 4)
- PLD6 (phospholipase D family member 6)
- PLSCR1 (phospholipid scramblase 1)
- PLSCR2 (phospholipid scramblase 2)
- PLSCR3 (phospholipid scramblase 3)
- PLSCR4 (phospholipid scramblase 4)
- PLSCR5 (phospholipid scramblase family member 5)
- PLTP (phospholipid transfer protein)
- PNPLA6 (patatin like domain 6, lysophospholipase)
- PTDSS1 (phosphatidylserine synthase 1)
- SCGB1A1 (secretoglobin family 1A member 1)
- SGMS1 (sphingomyelin synthase 1)
- SGMS2 (sphingomyelin synthase 2)

Link: http://www.hmdb.ca/metabolites/HMDB08400
